RNA polymerase I core promoter sequence-specific DNA binding
Mus musculus, Gene Ontology annotations

Binding to a regulatory region composed of the transcription start site and binding sites for transcription factors of the RNA polymerase I transcription machinery. This site is often referred to as the CORE element. In mammalian cells, the CORE element functions in conjunction with the Upstream Control Element (UCE), while in fungi, protozoa, and plants, the CORE element functions without a UCE.

Identifier: GO:0001164
Synonyms: RNA polymerase I CORE element sequence-specific DNA binding
Parent terms: is a core promoter sequence-specific DNA binding; is a RNA polymerase I transcription regulatory region sequence-specific DNA binding
Aspect: molecular function
Evidence codes: IBA biological aspect of ancestor; IEA electronic annotation; ISO sequence orthology; ISS sequence or structural similarity

Genes annotated directly (8):
- Smarca4 (SWI/SNF related, matrix associated, actin dependent regulator of chromatin, subfamily a, member 4): contributes to, IEA
- Rrn3 (RRN3 RNA polymerase I transcription factor homolog (yeast)): enables, IEA; ISO
- Ubtf (upstream binding transcription factor, RNA polymerase I): enables, IBA; ISO
- Ubtfl1 (upstream binding transcription factor, RNA polymerase I-like 1): enables, IBA
- Taf1c (TATA-box binding protein associated factor, RNA polymerase I, C): enables, IBA; IEA; ISO
- Taf1b (TATA-box binding protein associated factor, RNA polymerase I, B): enables, IEA; ISS; IBA; ISO
- Smarcb1 (SWI/SNF related BAF chromatin remodeling complex subunit B1): contributes to, IEA
- Tbp (TATA box binding protein): enables, ISS; IEA; ISO
